Vitamin B6 metabolism
Mus musculus, miEAA, KEGG mature

microRNAs (44):
- mmu-miR-1195
- mmu-miR-1199-5p
- mmu-miR-1264-3p
- mmu-miR-181b-5p
- mmu-miR-1896
- mmu-miR-190a-5p
- mmu-miR-1933-3p
- mmu-miR-1953
- mmu-miR-1b-5p
- mmu-miR-297b-3p
- mmu-miR-298-5p
- mmu-miR-3076-5p
- mmu-miR-3089-5p
- mmu-miR-3100-3p
- mmu-miR-3100-5p
- mmu-miR-3105-3p
- mmu-miR-34b-5p
- mmu-miR-374c-5p
- mmu-miR-431-5p
- mmu-miR-450b-3p
- mmu-miR-466a-3p
- mmu-miR-466b-3p
- mmu-miR-466c-3p
- mmu-miR-466d-3p
- mmu-miR-466d-5p
- mmu-miR-466e-3p
- mmu-miR-466i-5p
- mmu-miR-466k
- mmu-miR-466m-3p
- mmu-miR-466n-3p
- mmu-miR-466o-3p
- mmu-miR-466p-3p
- mmu-miR-467g
- mmu-miR-542-3p
- mmu-miR-665-3p
- mmu-miR-669e-5p
- mmu-miR-669m-3p
- mmu-miR-679-5p
- mmu-miR-703
- mmu-miR-706
- mmu-miR-709
- mmu-miR-804
- mmu-miR-876-5p
- mmu-miR-881-3p
